# BCL6B human tf ARCHS4 coexpression

Organism: Homo sapiens
Source: Enrichr library ARCHS4 TFs Coexp
Set type: genes whose expression correlates most with the named gene across public RNA-seq samples
Resource: http://amp.pharm.mssm.edu/archs4

Genes (299):
EHD4, EMCN, CDYL2, PALMD, SELE, TAOK2, RP11-474L11.5, STC1, EPHB4, RASGRP3, GARRE1, JAM3, THBS1, S1PR1, TGFBR2, LUZP1, PXDN, CD300LG, PTPRB, PTPRM, F11R, ALPK3, KDR, FSCN1, PTCHD4,
N4BP3, PDGFB, THSD1, PRND, GALNT1, HTR1B, HSPA12B, EPAS1, DEGS1, PALM2AKAP2, JCAD, PLVAP, GIMAP8, FZD4, ARHGAP31, ACVRL1, CCM2L, ADAMTS9, TJP1, SLCO2A1, ARAP3, AC255361.1, NOS3, HDAC7, DLL4,
AFAP1L1, TSPAN9, RDX, PMP22, GRB10, SASH1, EMP1, LRRC32, CLDN5, COL18A1, HTRA3, GIPC3, FLT1, APLNR, AKAP12, ADGRL4, VWF, TLNRD1, TNS2, LAMB2, DAPK3, RALA, ECE1, THBD, SMTN,
MYCT1, DYRK4, CAV1, TAMALIN, RAPGEF3, OIT3, SYNPO, GASK1B, HHIP, CLEC14A, ST6GALNAC3, RAMP3, MCAM, SULT1C4, PLSCR4, SOX18, BCAR1, SOX17, PPM1F, F2RL2, MAP4K4, NPTX1, ADGRA2, CHST1, NID1,
GALNT18, MEDAG, DOCK9, ESM1, PEAR1, PPFIBP1, SRPX, MMP14, NRP2, RALB, PTPRG, TIE1, TXNDC5, NOTCH4, BMX, FBLIM1, MSN, MAP3K3, ADAMTS7, TM4SF18, PROCR, CRIM1, ITGA9, PGF, ENPP1,
TNS1, CYYR1, CTNNB1, NRP1, SH2B3, ESAM, DLC1, VASH1, PIK3C2B, FKBP1A, CDK17, APP, CRIP2, YES1, EOGT, TP53I11, EXOC3L2, RAI14, PLEKHG1, MYO1C, ECSCR, PECAM1, LTBP2, LAMB1, TEAD4,
SPTBN1, APOLD1, CLIC5, PCDH1, RPS6KA2, PCDH12, IL6ST, ITPRIPL2, BMPR2, GRK5, DYSF, ADGRL2, CD9, DCBLD1, ROBO4, PLK2, F2R, MYZAP, CGNL1, SLC29A1, GDPD5, DIPK2B, DIPK1B, LXN, ARHGEF15,
MECOM, SHANK3, COL4A1, DCHS1, TMEM100, FAR2, COL15A1, WWTR1, SPTBN5, GJA4, SERPINH1, EGFL7, SEMA3F, TSPAN18, VWFP1, FLT4, GJA5, ADCY4, ICAM2, SHROOM4, EDN1, SHE, SERPINE1, AQP1, SH3D19,
SELENON, CEMIP2, SNRK, FCN3, LAMC1, SCARF1, HYAL2, NOTCH1, LIMS4, MMRN2, FAM43A, PLXNA2, MMRN1, LPL, KANK3, LDLRAD2, TNFAIP1, GPR4, PRCP, RGS5, OR3A2, CASKIN2, SIPA1L2, FHOD1, EXOC3L1,
SOX7, RP11-322E11.6, RASIP1, EFNB2, LAMA4, SDCBP, COL4A2, CAVIN1, PALD1, ADGRF5, GNG11, KIF26A, BMP6, UNC5B, LDB2, BOK, SEMA3G, PKIG, TNFRSF10D, ITGA5, NPR1, ANGPT2, ERG, DOCK4, RHOC,
TUBB6, EFEMP1, RAP2B, CD34, GLCE, PLEKHG5, ADAM15, PLXND1, RHOJ, HSPG2, RGS3, TMEM255B, APLN, TAX1BP3, NDST1, MTUS1, JAG2, ENG, SEC14L1, CDH13, NHERF2, C1QTNF5, MYH9, KIF1C, DOCK1,
LYVE1, LRRC8A, RAMP2, DOCK6, GPIHBP1, FGD5, PTP4A3, CALCRL, CD93, PODXL, ADAM10, GNA14, ELK3, FLI1, HECW2, KLHL4, RHOB, ARHGAP29, HEY1, TFPI, FAM124B, TEK, EHD2, ABCA3
